Organism: Homo sapiens
Source: ChEA3 tissue library, brain
Content: genes co-expressed with the factor in samples of this tissue

Co-expressed genes (300):
ZNF19, AC010141.4, OR51B5, KRT8P17, SLC25A6P6, OR5K3, RP4-663N10.2, AC004911.2, TULP3P1, ALOX15P2, PHB1P3, SDCBP2P1, DCANP1, RPL23AP89, RP11-578F21.4, DEFB132, STAG3L3, TGIF1P1, ARHGAP15, C4BPB, DELEC1, ARHGAP42P3, STAG3L2, CCDC169, RPL17P2,
FCN1, GALR1, TMEM236, RGPD5, ARL11, ZNF286A, KYNU, TPRXL, LRRC37A13P, EPPIN, RP11-1281K21.2, ADAM32, FSCB, NIBAN3, TIGD1, CYSLTR1, IQGAP3, PARP15, RP11-662B19.1, KLRD1, POLR2J3, SLC14A2, HES2, KCNK6, HTN1,
AICDA, IZUMO2, ADGRF1, AC008072.1, MROH3P, KRABD2, ABO, FAM228B, CSPG4P12, HTN3, TNFRSF9, ACOT11, RP11-307A17.2, RPS7P9, KCNE4, HLA-V, RDH16, ZC3H11D, RP5-1000K24.2, DDX50P2, OCLN, RP1-76C18.1, ZNF705G, ERVW-1, LCLAT1,
CYP1A2, RP11-10O17.1, MYLK3, TSPAN10, POLN, SCIN, RAE1, ZNF785, RP11-536C10.3, WTIP, GADL1, ZNF563, ZNF814, POTEC, ZNF333, SLC25A36P1, GSG1, LDHAL6CP, EFHC1, TOGARAM2, PCBD2, ANKLE1, RP11-204C16.4, SPATA6L, TMEM212,
RP11-153M7.3, CFAP69, EFCAB3, ZSCAN30, AKR1B15, IL21R, OLA1P3, TEX11, CASP10, AP002962.1, XRCC2, TMEM161B, CTB-167G5.7, FSIP2, NANOG, CYB5R5, SACK1F, TMEM182, CYP2G1P, CNOT9, CTD-2290C23.2, ATXN3, KIAA2012, ZNF891, RP11-526A4.1,
ZNF863P, RP11-749H20.3, AL023806.1, RO60, TMEM105, RPS3AP6, SLC66A2P1, TCAF2, ATP10B, LRRC37BP1, IKZF3, SLC22A25, SDCBPP2, CCDC125, XRRA1, ASB3, GVQW1, PDE6A, UGT1A1, EFCAB6, TRAPPC3L, TNRC6B, ANKRD44, RPL37P15, LHFPL5,
ANKRD10, DYNAP, OR11N1P, RP11-455G16.1, PCDHA4, CTCFL, PRRG4, FMO5, ZFP42, DCAF16, HELB, TMC2, OPN5, AC156455.2, KCNJ5, TNIP3, KLRK1, ANKRD36BP2, PCDHGA1, RP13-140E4.1, FRK, INTU, ZNF471, SPN, FAM241A,
ANKRD30BP2, SDHAF4, RP11-568K15.1, RP11-169L17.3, TRIM72, ZNF665, XAF1, CFAP107, ACSM2A, DHRS2, GTF2IP7, WDPCP, CTC-281F24.3, SLC37A2, USHBP1, CTDSPL2, GBP4, MORC4, ACKR5, KIR3DX1, TMEM184A, TMEM116, TPTEP1, RP11-551L14.4, ABCC9,
CA6, TRA2A, TRIM64C, P2RX4, MTO1, ADH4, RP11-512G4.1, CYP3A5, MAGEA10, OR5M11, HCAR1, PDCD6IPP2, LINC02898, ZNF121, ANKRD31, ZNF812P, MCOLN2, APOL4, RPL18AP15, ASZ1, SARNP, NDUFA9P1, RP11-484L7.2, MIPOL1, BCL10,
FCAR, CNOT4, REDIC1, SFT2D2, SLFN12L, EHMT1, ACER1, PLA2G7, SPDYE16, DAZAP2, RP11-124L9.2, OPRD1, RPAP2, SNX29P2, PRKY, ATP6V0D2, ZNF397, CTD-2554C21.2, RP11-12A20.7, INO80C, HTRA4, NDUFV2P1, RP11-515E23.1, USP9YP3, SLC5A5,
TMEM33, SCART1, GDF5-AS1, DSG3, EYS, COX6CP8, NOPCHAP1, ACKR2, ASTN2, ZC3H11B, TMEM239, AASS, CORIN, REXO1L1P, THRAP3, AQP12B, KIAA0586, FBXO15, SPTLC3, KLF2P4, MYOM3, ACTRT1, ZNF652, TCERG1, CDK5RAP2,
RP11-177B4.1, AC005086.2, TECRL, MEIOC, RP11-286N22.8, FCRL5, ZNG1E, IGFL4, PTGIR, CUL4A, ARHGAP28, CPN2, LY9, FAM151B, CCDC159, GIPR, ZNF587, MDM4, GRM6, EIF4E, CA5A, RP11-452D2.2, METTL21EP, ZNF969P, DCLRE1C

Transcription factor: ZNF552 (zinc finger protein 552)
